GO term: chitinase activity
Species: Candida albicans SC5314
Database: Gene Ontology annotations
Description: Catalysis of the hydrolysis of (1->4)-beta linkages of N-acetyl-D-glucosamine (GlcNAc) polymers of chitin and chitodextrins.
Identifier: GO:0004568
Parent terms: is a hydrolase activity, hydrolyzing O-glycosyl compounds
Aspect: molecular function
Evidence codes: IBA biological aspect of ancestor; IDA direct assay; IGI genetic interaction; ISS sequence or structural similarity

Genes annotated directly (5):
- CHT3 (Cht3p): enables, IGI with SGD:S000004276 PMID:16214381; IDA PMID:16214381; IDA PMID:37876300; ISS PMID:7708682; 2 more
- CHT2 (GPI-linked chitinase CHT2): enables, ISS PMID:7708682; ISS PMID:16214381; IBA
- CHT4 (putative chitinase): enables, IDA PMID:37536579; IBA
- HAP41 (Hap41p): enables, IBA
- CHT1 (Cht1p): enables, ISS PMID:7708682; ISS PMID:8740424; ISS PMID:16214381; IBA
